# CD300E

Organism: Homo sapiens
Source: miEAA, miRTarBase mature

microRNAs (40):
- hsa-miR-146a-3p
- hsa-miR-301a-5p
- hsa-miR-301b-5p
- hsa-miR-3120-5p
- hsa-miR-3184-3p
- hsa-miR-3615
- hsa-miR-367-5p
- hsa-miR-3670
- hsa-miR-3921
- hsa-miR-4251
- hsa-miR-4329
- hsa-miR-4423-5p
- hsa-miR-4524a-3p
- hsa-miR-4524b-3p
- hsa-miR-4653-5p
- hsa-miR-4740-3p
- hsa-miR-4768-5p
- hsa-miR-4781-3p
- hsa-miR-5088-5p
- hsa-miR-548aa
- hsa-miR-548ap-3p
- hsa-miR-548t-3p
- hsa-miR-593-3p
- hsa-miR-615-3p
- hsa-miR-627-3p
- hsa-miR-6501-5p
- hsa-miR-6752-3p
- hsa-miR-6758-3p
- hsa-miR-6761-5p
- hsa-miR-6772-3p
- hsa-miR-6809-3p
- hsa-miR-6812-3p
- hsa-miR-6817-3p
- hsa-miR-6818-3p
- hsa-miR-6833-3p
- hsa-miR-6873-3p
- hsa-miR-6888-3p
- hsa-miR-6895-3p
- hsa-miR-7110-3p
- hsa-miR-744-3p
